# puparium cuticle

Organism: Drosophila melanogaster
Source: FlyBase phenotype annotations (phenotypic class, or the anatomical structure affected)

Cuticle of the puparium stage. It has reduced water content compared to the larval cuticle and a flat inner surface (Tajiri et al., 2017).

Genes whose perturbation gives this phenotype (8):
- b (black): Adc<b-1>
- br (broad): br<5> PMID:8582609
- dlg1 (discs large 1): dlg1<9>
- Gdi (GDP dissociation inhibitor): Gdi<L319> PMID:11668674
- Hr3 (Hormone receptor 3): Hr3<G60S> PMID:10419696; Hr3<22-35> PMID:10419696
- l(1)lpr-1 (lethal (1) lpr-1): l(1)lpr-1<1>
- qs (quicksilver): qs<2> PMID:2116788
- Trf2 (TATA box binding protein-related factor 2): Trf2<G0039> PMID:17948312

Identifier: FBbt:00004987
Parent terms: is a cuticle
